Gene list: PMC3468610 F4
Species: Homo sapiens
Database: Enrichr library PFOCR Pathways 2023
Study: PMC3468610
Set type: genes read from a pathway figure of a published paper
Resource: https://pfocr.wikipathways.org/

Genes (53):
AKT3 BAX BID BRAF BSG CASP3 CDH1 CDKN2B CHUK FADD FGF10 FGFR2 FN1 FOS FRS2 GRB2 HGF HGFAC JAK2 JUN KRAS LORICRIN MAP2K2 MET MMP1
MMP1A MYC NFKBIA PDPK1 PEMT PIK3CD PIK3R1 PIK3R2 PLAT PLAU PLG PPARG PTEN RALA RALBP1 RALGDS REL RELA RXRA SMAD4 SOS2 TIAM1 TNFRSF10C TNFRSF10D TNFSF10
TP53 TP73 TRP73
